Pathway: Glycogenosis, Type III. Cori Disease, Debrancher Glycogenosis
Species: Mus musculus
Database: PathWhiz, Enrichment Map gene sets
Identifier: PW000529
Note: members projected from human orthologs

Genes (15):
- Agl (amylo-1,6-glucosidase, 4-alpha-glucanotransferase)
- Amy2a5 (amylase 2a5)
- Gbe1 (1,4-alpha-glucan branching enzyme 1)
- Gck (glucokinase)
- Gpi1 (glucose-6-phosphate isomerase 1)
- Gusb (glucuronidase, beta)
- Gys2 (glycogen synthase 2)
- Hk2 (hexokinase 2)
- Mgam (maltase-glucoamylase)
- Pgm1 (phosphoglucomutase 1)
- Pgm2l1 (phosphoglucomutase 2-like 1)
- Pygl (liver glycogen phosphorylase)
- Sis (sucrase isomaltase)
- Ugdh (UDP-glucose dehydrogenase)
- Ugp2 (UDP-glucose pyrophosphorylase 2)
